Organism: Homo sapiens
Source: DoRothEA, low-confidence levels D and E
Confidence scale: A (highest, curated) to E (lowest, predicted from motifs or co-expression)

Confidence E, positive mode of regulation (136):
- THNSL1 (threonine synthase like 1)
- CDKN1B (cyclin dependent kinase inhibitor 1B)
- ZNF630 (zinc finger protein 630)
- ZNF546 (zinc finger protein 546)
- BBS10 (Bardet-Biedl syndrome 10)
- C12orf60 (chromosome 12 open reading frame 60)
- SPEF2 (sperm flagellar and cilia associated 2)
- DPH5 (diphthamide biosynthesis 5)
- ATP1B2 (ATPase Na+/K+ transporting subunit beta 2)
- CHPF2 (chondroitin polymerizing factor 2)
- GPRASP3 (G protein-coupled receptor associated sorting protein family member 3)
- KRABD4 (KRAB domain containing 4)
- LCA5 (lebercilin LCA5)
- KIAA0753 (KIAA0753)
- ZMYND12 (zinc finger MYND-type containing 12)
- HSPA1L (heat shock protein family A (Hsp70) member 1 like)
- DZIP3 (DAZ interacting zinc finger protein 3)
- CCDC30 (coiled-coil domain containing 30)
- FAXDC2 (fatty acid hydroxylase domain containing 2)
- ZNF385C (zinc finger protein 385C)
- TMEM25 (transmembrane protein 25)
- MAPKAPK2 (MAPK activated protein kinase 2)
- POLL (DNA polymerase lambda)
- SMIM12 (small integral membrane protein 12)
- BTN3A3 (butyrophilin subfamily 3 member A3)
- C2orf42 (chromosome 2 open reading frame 42)
- ZBED8 (zinc finger BED-type containing 8)
- TIGD7 (tigger transposable element derived 7)
- TBC1D19 (TBC1 domain family member 19)
- GET1 (guided entry of tail-anchored proteins factor 1)
- BET1 (Bet1 golgi vesicular membrane trafficking protein)
- CCDC90B (coiled-coil domain containing 90B)
- C11orf71 (chromosome 11 open reading frame 71)
- DYNLT2B (dynein light chain Tctex-type 2B)
- ZC2HC1A (zinc finger C2HC-type containing 1A)
- FAM227B (family with sequence similarity 227 member B)
- CFAP70 (cilia and flagella associated protein 70)
- PEX12 (peroxisomal biogenesis factor 12)
- TXLNB (taxilin beta)
- SPIN1 (spindlin 1)
- ZNF404 (zinc finger protein 404)
- SIRT5 (sirtuin 5)
- IFT74 (intraflagellar transport 74)
- BTBD8 (BTB domain containing 8)
- POLR2M (RNA polymerase II subunit M)
- H2AC6 (H2A clustered histone 6)
- SETMAR (SET and mariner transposase domain methyltransferase)
- TMEM42 (transmembrane protein 42)
- CCDC28A (coiled-coil domain containing 28A)
- ZNF471 (zinc finger protein 471)
- ZNF227 (zinc finger protein 227)
- ZNF665 (zinc finger protein 665)
- FAM229B (family with sequence similarity 229 member B)
- MAP2K5 (mitogen-activated protein kinase kinase 5)
- CETN3 (centrin 3)
- ZNF585A (zinc finger protein 585A)
- LRRCC1 (leucine rich repeat and coiled-coil centrosomal protein 1)
- TCEANC (transcription elongation factor A N-terminal and central domain containing)
- FXR1 (FMR1 autosomal homolog 1)
- ZNF616 (zinc finger protein 616)
- ZNF780B (zinc finger protein 780B)
- OARD1 (O-acyl-ADP-ribose deacylase 1)
- DCP1B (decapping mRNA 1B)
- C9orf85 (chromosome 9 open reading frame 85)
- GSTM5 (glutathione S-transferase mu 5)
- ORC4 (origin recognition complex subunit 4)
- ARMCX1 (armadillo repeat containing X-linked 1)
- ZNF844 (zinc finger protein 844)
- TMEM98 (transmembrane protein 98)
- TBCK (TBC1 domain containing kinase)
- ZNF568 (zinc finger protein 568)
- DEMA1 (DPM1 ER membrane anchor 1)
- TMEM140 (transmembrane protein 140)
- RNF144A (ring finger protein 144A)
- NMNAT3 (nicotinamide nucleotide adenylyltransferase 3)
- RCBTB2 (RCC1 and BTB domain containing protein 2)
- DET1 (DET1 partner of COP1 E3 ubiquitin ligase)
- EFCAB7 (EF-hand calcium binding domain 7)
- ZNF677 (zinc finger protein 677)
- AMZ2 (archaelysin family metallopeptidase 2)
- FBXL2 (F-box and leucine rich repeat protein 2)
- GXYLT2 (glucoside xylosyltransferase 2)
- DNAJC19 (DnaJ heat shock protein family (Hsp40) member C19)
- KCTD1 (potassium channel tetramerization domain containing 1)
- CEP162 (centrosomal protein 162)
- DUS4L (dihydrouridine synthase 4 like)
- ZNF382 (zinc finger protein 382)
- USP51 (ubiquitin specific peptidase 51)
- ANKRD13C-DT (ANKRD13C divergent transcript)
- TRMT1L (tRNA methyltransferase 1L)
- UMAD1 (UBAP1-MVB12-associated (UMA) domain containing 1)
- RAD51B (RAD51 paralog B)
- IFT46 (intraflagellar transport 46)
- ZNF420 (zinc finger protein 420)
- ZNF569 (zinc finger protein 569)
- IFTAP (intraflagellar transport associated protein)
- ICE2 (interactor of little elongation complex ELL subunit 2)
- ZNF528 (zinc finger protein 528)
- ZFP82 (ZFP82 zinc finger protein)
- FBXO15 (F-box protein 15)
- EIF2D (eukaryotic translation initiation factor 2D)
- DUSP19 (dual specificity phosphatase 19)
- SMIM20 (small integral membrane protein 20)
- CCDC191 (coiled-coil domain containing 191)
- SLC25A44 (solute carrier family 25 member 44)
- ZNF415 (zinc finger protein 415)
- FAM149B1 (family with sequence similarity 149 member B1)
- CREB3L4 (cAMP responsive element binding protein 3 like 4)
- FAM161B (FAM161 centrosomal protein B)
- LRRC37B (leucine rich repeat containing 37B)
- RMND1 (required for meiotic nuclear division 1 homolog)
- BMP4 (bone morphogenetic protein 4)
- CHMP5 (charged multivesicular body protein 5)
- CRBN (cereblon)
- PREPL (prolyl endopeptidase like)
- LIAS (lipoic acid synthetase)
- GKAP1 (G kinase anchoring protein 1)
- KBTBD3 (kelch repeat and BTB domain containing 3)
- ZSCAN26 (zinc finger and SCAN domain containing 26)
- SWT1 (SWT1 RNA endoribonuclease homolog)
- CEP41 (centrosomal protein 41)
- SMIM8 (small integral membrane protein 8)
- RFTN2 (raftlin family member 2)
- ZNF280D (zinc finger protein 280D)
- ANKAR (ankyrin and armadillo repeat containing)
- ZNF214 (zinc finger protein 214)
- GGPS1 (geranylgeranyl diphosphate synthase 1)
- THYN1 (thymocyte nuclear protein 1)
- LMAN2L (lectin, mannose binding 2 like)
- ZC2HC1C (zinc finger C2HC-type containing 1C)
- ZNF776 (zinc finger protein 776)
- ZFP90 (ZFP90 zinc finger protein)
- OMA1 (OMA1 zinc metallopeptidase)
- ZBED8L (ZBED8 like)
- WDSUB1 (WD repeat, sterile alpha motif and U-box domain containing 1)
- SETDB2 (SET domain bifurcated histone lysine methyltransferase 2)

Transcription factor: ZNF610 (zinc finger protein 610)
